Organism: Homo sapiens
Source: Harmonizome
Sets of proteins targeted by drugs by manual literature curation

HSP90AA1 (8-BENZO[1,3]DIOXOL-,5-YLMETHYL-9-BUTYL-9H-)
PTGS1 (2-Bromoacetyl Group)
EPHB4 (N'-(5-chloro-1,3-benzodioxol-4-yl)-N-(3-methylsulfonylphenyl)pyrimidine-2,4-diamine)
PTK2 (7-PYRIDIN-2-YL-N-(3,4,5-TRIMETHOXYPHENYL)-7H-PYRROLO[2,3-D]PYRIMIDIN-2-AMINE; A pyrrolopyrimidine that has formula C20H19N5O3. (Chemical Entities of Biological Interest Ontology, CHEBI_40262))
NOS1, NOS3 (N-{(3R,4S)-4-[(6-amino-4-methylpyridin-2-yl)methyl]pyrrolidin-3-yl}-N'-(3-chlorobenzyl)ethane-1,2-diamine)
PLA2G1B (Pyruvoyl Group)
MMP8 (N-{2-[(4'-CYANO-1,1'-BIPHENYL-4-YL)OXY]ETHYL}-N'-HYDROXY-N-METHYLUREA)
TP53 (1-(9-ethyl-9H-carbazol-3-yl)-N-methylmethanamine)
F7 (2-[2-ETHANESULFONYLAMINO-3-(5-PROPOXY-1H-INDOL-3-YL)-PROPIONYLAMINO]-PENTANEDIOIC ACID 5-AMIDE 1-(4-CARBAMIMIDOYL-BENZYLAMIDE))
COMTD1 (Feruloyl Coenzyme A)
AKT2, GSK3B (N-[(1S)-2-amino-1-phenylethyl]-5-(1H-pyrrolo[2,3-b]pyridin-4-yl)thiophene-2-carboxamide)
CTSF (BENZOYL-TYROSINE-ALANINE-METHYL KETONE)
RNASE1 (1-(2,5-dideoxy-5-pyrrolidin-1-yl-beta-L-erythro-pentofuranosyl)-5-methylpyrimidine-2,4(1H,3H)-dione)
NOS2 (1-[4-(AMINOMETHYL)BENZOYL]-5'-FLUORO-1'H-SPIRO[PIPERIDINE-4,2'-QUINAZOLIN]-4'-AMINE)
ACE (1-(3-Mercapto-2-Methyl-Propionyl)-Pyrrolidine-2-Carboxylic Acid; A D-proline derivative that has formula C9H15NO3S. (Chemical Entities of Biological Interest Ontology, CHEBI_43885))
NMT2 ((Z)-3-BENZYL-5-(2-HYDROXY-3-NITROBENZYLIDENE)-2-THIOXOTHIAZOLIDIN-4-ONE)
CS (Alpha-Fluoro-Carboxymethyldethia Coenzyme a Complex)
F2 (6-(2-HYDROXY-CYCLOPENTYL)-7-OXO-HEPTANAMIDINE)
HSP90AA1 (4-(2,4-dichlorophenyl)-5-phenyldiazenyl-pyrimidin-2-amine)
DHODH (2-({[3,5-DIFLUORO-3'-(TRIFLUOROMETHOXY)BIPHENYL-4-YL]AMINO}CARBONYL)CYCLOPENT-1-ENE-1-CARBOXYLIC ACID)
KIF11 ([(4R)-4-(3-HYDROXYPHENYL)-1,6-DIMETHYL-2-THIOXO-1,2,3,4-TETRAHYDROPYRIMIDIN-5-YL](PHENYL)METHANONE; A pyrimidinethione that has formula C19H18N2O2S. (Chemical Entities of Biological Interest Ontology, CHEBI_43993))
CHEK1 ((5,6-DIPHENYL-FURO[2,3-D]PYRIMIDIN-4-YLAMINO)-ACETIC)
HSP90AA1 (4-chloro-6-{5-[(2-morpholin-4-ylethyl)amino]-1,2-benzisoxazol-3-yl}benzene-1,3-diol)
BACE1 ((2S)-4-(4-fluorobenzyl)-N-(2-sulfanylethyl)piperazine-2-carboxamide)
PARP1 (2-(3'-Methoxyphenyl) Benzimidazole-4-Carboxamide)
ABO (octyl 3-deoxy-2-O-(6-deoxy-alpha-L-galactopyranosyl)-beta-D-xylo-hexopyranoside)
MAN2A1 (2-Deoxy-2-Fluoro-Alpha-D-Mannosyl Fluoride)
CTSK (1-[N[(Phenylmethoxy)Carbonyl]-L-Leucyl-4-[[N/N-[(Phenylmethoxy)Carbonyl]-/Nl-Leucyl]Amino]-3-Pyrrolidinone/N)
DPP4 ((2S,3S)-4-cyclopropyl-3-{(3R,5R)-3-[2-fluoro-4-(methylsulfonyl)phenyl]-1,2,4-oxadiazolidin-5-yl}-1-[(3S)-3-fluoropyrrolidin-1-yl]-1-oxobutan-2-amine)
ITGAL (1-Acetyl-4-(4-{4-[(2-Ethoxyphenyl)Thio]-3-Nitrophenyl}Pyridin-2-Yl)Piperazine; A phenylpyridine that has formula C25H26N4O4S. (Chemical Entities of Biological Interest Ontology, CHEBI_43544))

Collection: DrugBank Drug Targets
